hypertrophic cardiomyopathy 16
Homo sapiens, Rat Genome Database disease ontology annotations

A familial hypertrophic cardiomyopathy that has material basis in heterozygous mutation in the MYOZ2 gene on chromosome 4q26.

Identifier: DOID:0110322
Synonyms: cardiomyopathy familial hypertrophic 16; CMH16; MYOZ2-RELATED CONDITION
Parent terms: is a familial hypertrophic cardiomyopathy
Evidence codes: IAGP association of genotype and phenotype

Genes annotated directly (1):
- MYOZ2 (myozenin 2): IAGP from ClinVar; IAGP from OMIM; IAGP from ClinVar PMID:17347475; 2 more
